Organism: Drosophila melanogaster
Source: Gene Ontology annotations
Aspect: biological process
Evidence codes: IMP mutant phenotype

Genes annotated directly (1):
- e (ebony): involved in, IMP PMID:12486147

Further genes annotated to more specific terms (3):
- t (tan)
- Balat (Beta-alanine transporter)
- Hdc (Histidine decarboxylase)

GO term: histamine metabolic process
The chemical reactions and pathways involving histamine, a physiologically active amine, found in plant and animal tissue and released from mast cells as part of an allergic reaction in humans.
Identifier: GO:0001692
Synonyms: histamine metabolism
Parent terms: is a biogenic amine metabolic process; is a imidazole-containing compound metabolic process
Child terms with annotated genes: histamine biosynthetic process (3); histamine catabolic process (1)
